Factor: SRSF1 (serine and arginine rich splicing factor 1)
Species: Homo sapiens
Database: ChIP-Atlas target genes
Method: ChIP-seq peaks within 1 kb of the transcription start site, averaged over public experiments; at most 1,000 genes are listed

Genes ranked by mean peak score (1000):
NFAT5, HNRNPA0, ZNF341, STAT3, VANGL2, CTNNA1, KAT6A, GPR137, BAD, MOB4, STAT1, NUDT3, NFYB, DAGLA, STRBP, SLC39A10, DICER1, ALDH18A1, EPC2, SEPTIN7, WDTC1, SSBP2, SYP, ALKBH3, FBXL17,
SRSF7, TTC28, MTRNR2L8, SPHK2, RPL18, HNRNPA2B1, CBX3, SLC25A25, NAIF1, BCL2L1, SRCAP, LOC730183, EIF4G2, H3C2, SRSF3, PRR14L, UBC, EIF1, MSMO1, SPATC1L, RCOR3, GSK3B, TGIF1, DDX17, FUS,
MARCHF7, HSPA1B, ARL14EP, H4C15, H4C14, ZNF501, CALM2, NOL10, MTRNR2L2, TOP3B, BRD2, H4C11, PPP1R18, HEXIM2, H4C12, GABARAP, ZCWPW1, MEPCE, RPLP0, SGF29, IMPACT, GOSR2, TBC1D22A, SNRPB, RBM14-RBM4,
RBM14, XPO7, PPIG, H3-3B, CDKN1B, NUCKS1, IQSEC3, HAAO, POLR2J3, YWHAE, DDX23, USP32, CNOT12, HNRNPAB, KCTD2, ATP5PD, PPP1R15B, H2BC11, H2AC11, RPS3, PATZ1, H2AC19, H2AC18, ECI1, RARS1,
MZT2A, RPL6, PTPN11, NXF1, H2BC17, H2AC17, CFL1, RPL3, PEX3, ADAT2, RPL12, LRSAM1, CIRBP, SLC39A11, ATP1A1, MANBAL, PPIL2, TRDMT1, RPL23A, ZBTB4, POLR2A, PHF19, EXOC3L4, ZNF548, NPAS4,
EEIG1, STX16, FAM53C, CDC25C, APOC3, MED15, H1-4, ZFAND5, WTAP, SOD2, CPPED1, PMS1, ORMDL1, ADARB1, MRPL39, H2BC12, H2AC12, ZNF391, SRSF10, H3C4, DUSP1, NEU1, CASK, ZNF16, ABCC6,
NFYC, DNMT3A, HDAC4, H2BC21, H2AC21, H2AC20, JUNB, RPL13, RPS16, DYNLRB2, USP42, JPT1, STX18, TFRC, CD164, TACO1, APOB, PHACTR4, STK35, DPY19L4, ALG10B, H2BC7, H2AC7, C14orf119, ACIN1,
ZNF528, TGIF2-RAB5IF, TGIF2, STMP1, MTRNR2L9, RBSN, SRSF1, TMEM242, SNRNP70, RPS15A, RNH1, PSME3, CCT7, RSRP1, DDX1, COPS7B, HECTD1, HUS1, RIOK1, NEURL2, CTSA, CAGE1, NFE2L2, PIP4K2B, POLR3E,
RMDN2, H4C3, GTF3C5, TTC4, ATP5F1B, REXO5, ERI2, RBMS1, DYNLT1, CLU, NBPF1, UAP1, AARS2, TP53BP2, MRPL58, SERBP1, PCIF1, NUBP1, COMMD1, CCT4, TM9SF4, SCFD1, IFT52, FAM227B, DTWD1,
IER5, GTF3C6, RAPGEF3, TOB1, LATS1, PCYT1A, RBM43, ZNF256, FYRD1, HSP90B1, RPGRIP1L, FTO, HMGCL, ZBTB17, TAB2, AP1G2, H2BC8, H2AC8, NUDT1, MRM2, XKR7, NUP214, PRMT5, DARS1, SCAND1,
RNPS1, H3C10, H1-2, CEBPB, TMEM41A, RPL5, RBBP6, NAGK, EIF4A2, LDHA, HEXA, LUC7L2, FMC1-LUC7L2, FMC1, SYS1, S100A13, CTDP1, CHTOP, CHD6, RPL36, EDC4, WDR4, MKNK1, RPN2, MROH8,
GTF3C3, DCAF10, UBL3, RSPH3, MRPL48, ZC3H6, TRA2A, SMIM12, RSF1, ENOSF1, COG7, AAMDC, XRN2, NOL7, GID8, DIDO1, ZNF26, TADA1, NDUFC2-KCTD14, NDUFC2, TSLIG3B, DDX19B, AARS1, POLR2J, TRIP4,
WFDC3, TSC1, GFI1B, DNTTIP1, AHCTF1, NAPA, E2F3, BMS1, SNRPB2, HNRNPUL1, CTF1, ZNF134, UBE2L3, RPS15, NUF2, ZFP14, RPS20, ALG1, CYCS, CSRNP2, EIF4G3, ADK, CTBS, ZNF23, PRDX1,
STARD4, SRRT, MED26, RPL11, EXOC2, PARL, NR1H3, NBN, MTF2, DDX42, CNOT8, CCDC47, ACP2, TAF1D, BKGD, ATP5MF-PTCD1, ATP5MF, UQCC2, SKIC2, RBM12, NELFE, CPNE1, TET1, POMP, PARP4,
ZNF821, ZSCAN22, NKD1, C19orf53, ZNF655, RBCK1, TTI1, RPRD1B, NEIL1, MUL1, DYNLRB1, SEC13, PTPN4, DYNC2I2, DDAH2, AGPAT1, RIF1, RBM28, PRMT1, NUP160, MDM4, CHMP4A, GMNN, EIF4A1, ZNF268,
ZSCAN25, FASTKD4, RAP1GAP, RPL35, MON1B, ARPC5L, WASF2, RBBP9, GTF2H2C, ZNF384, TMA16, SRSF6, PTRHD1, FSCN1, CYREN, CENPO, ATR, YIPF3, STN1, SFXN5, RFC2, POLR1C, NFKB2, NDUFS7, SERPINB9,
ZSCAN12, VIRMA, USP49, KIAA1586, CFL2, IMMT, TRA2B, TIMM17A, MED23, STK4, MAN2C1, SMIM13, RPL10A, MTIF2, TBPL1, SMN2, SMN1, LRPAP1, USE1, ZNF136, SLX1B, SLX1A, SLC1A5, BOLA2-SMG1P6, BOLA2B,
BOLA2, MPV17, ERF, ZNF529, CTNNB1, CSNK1D, MPI, FCSK, TMEM101, PRPF38B, PPP2R1A, PNRC2, SEC22C, PRKAG1, FNDC3B, ZCRB1, THAP7, SNAPC5, PPHLN1, MAP3K1, ARL15, YEATS4, AAR2, ZNF805, DKK1,
COIL, TANGO6, NMI, HEMK2, GINS1, DMAP1, ZNF266, H3C13, H2BC18, ARHGEF9, PCF11, METTL1, EEF1AKMT3, CAPRIN2, SLX9, TPRKB, NARF, CGRRF1, ZNF627, POLE4, PIK3C2A, ITCH, CCDC97, ZNF264, C6orf136,
KAT2B, ATRN, PAK2, NRF1, ZNF425, ZNF398, PHAX, NDUFB2, MAT2A, ST3GAL2, SLC35H1, LRRC37A3, LDAH, KAT7, CSKMT, MTRFR, C11orf98, VEZF1, TNPO3, IWS1, ARL4D, SF3B2, RBL1, TTC17, RPS14,
DDX59, BRMS1L, TSG101, PRCC, GOLGA5, FAM156B, FAM156A, EXOC7, BTBD1, ZNF419, LZTR1, LRRC59, CASC3, BBLN, ZCCHC4, PSMD14, COQ10B, NABP1, CZIB, TENT4A, PSMC5, GTPBP4, FTSJ3, CNOT1, NME6,
IPO11, HERC1, CHD8, BCL2L13, USP40, TINF2, PLAG1, MEMO1, CHCHD7, AP1G1, SUPT5H, NAPEPLD, MCUR1, FER, AGPS, FBXW2, JRK, UBE2Q1, STXBP3, SNRNP35, BOD1L1, RPS8, RPS3A, MRTO4, MRPL40,
HIRA, EMC1, TRIAP1, RTEL1, MED20, H3C15, H3C14, CUL7, BYSL, OSMR, TRAF6, SRSF2, RAG1, MFSD11, LRPPRC, EXOSC3, TAF9, RAD17, KIDINS220, GTF2H2, AK6, KNOP1, DLD, SLC3A2, LMAN2,
ZNF383, TOR1AIP1, MECR, PSMA6, MRM1, INTS12, GSTCD, C1orf174, BRAF, TTC31, PRORP, PPP5C, PPP2R3C, PCCB, ORC2, NUP153, EIF4E, CCDC142, CCDC14, UBE2D3, PRRC2A, DAZAP2, ZNF274, TMEM18, RPP21,
PSMD12, PPP4R3B, MXD1, FBXL12, CSNK2A1, COA3, CNTD1, CDC5L, ZNF721, PIGG, OPA1, LEMD2, CENPN, TSEN15, IDH3B, ACBD3, TMEM138, SAE1, IL11RA, GJB1, FLOT1, CYB561A3, ACTR3, ZNF343, STAM2,
MISO1, NFU1, ALAD, ZNF180, KAT5, FBXL18, EIF2D, DMTF1, AP3S2, PPM1D, MYH7B, MSH4, MRPL21, IQGAP2, IGHMBP2, GSS, DEF6, RPS2, CDK5RAP1, SEZ6L2, POLR2J2, ASPHD1, TMEM267, PRKRA, PJVK,
PGGT1B, GLS, DTD2, PAIP2, CLCC1, BRIX1, SEC62, NFKBIE, NDUFB5, MRPL47, LRIF1, H2BC4, H2AC6, DNAJC9, ABCF1, TIGD1, EIF4E2, ZNF786, VPS25, TMEM168, TBC1D19, MRPS15, LUC7L, LAS1L, FGFR4,
CDK5RAP3, SLC25A51, NSFL1C, MST1, LIMS1, HAUS4, ENDOV, CX3CL1, CCDC91, ATAT1, ACTR8, RTTN, RPLP1, MRPS35, MANF, LRCH4, FBXO24, CWC22, CHEK1, ARRDC4, ZSCAN9, SPRYD4, SDCBP, PEF1, FBXO22,
EEF1E1, TMEM248, STARD7, SLC35B2, APCDD1, AGBL3, SLC25A21, SLC20A1, RALBP1, PKIG, NUDT17, MPZL3, DUSP12, CLPB, ANKRD17, EIF2B3, DRC8, ARPC3, TMEM222, SPTLC1, ATXN1L, ASAH2B, ZNF502, ZCCHC17, TMEM167B,
THUMPD1, SNRNP40, RUSF1, PFN2, NECAP2, DDIT4, RPL29, OGDH, MICU3, DNTTIP2, CHD1L, THADA, NDE1, MRPL3, MARF1, LGALS1, TCF3, PRPF4, ERGIC3, CDH24, CDC26, ATXN7L2, ZNF382, RAB5A, PHOSPHO2,
EFHB, CFAP210, ZNF248, NFIA, WBP4, SRP9, HINT3, ELF1, ATF7-NPFF, ATF7, APH1A, TRIM25, PPP1R8, PMS2, CMTR1, AP1AR, AIMP2, VPS52, TADA3, RPS18, PELP1, MYLIP, BRK1, ARPC4-TTLL3, ARPC4,
ACADM, WBP2, PSMD8, HEATR5A, H4C2, BAZ1A, ZNF304, TSLIG1, TOMM34, DYNLT2, TARDBP, SMIM15, SIAH1, RNASEH1, RBBP4, NASP, LTV1, ICE2, GZF1, FOSL1, ERMARD, ZNF775, ZCCHC3, XPC, TAF15,
SLC24A1, RPS28, RABGGTA, NDUFA7, LSM3, INTS14, DNAJB1, DCUN1D5, BLOC1S1, ZNF582, ZNF451, USP34, TMEM230, RPL19, OSGEP, CEBPZ, APEX1, PANK2, ZNF543, MRPL53, ATP6V0B, TUBG1, TRIT1, SCAF8, RETREG3,
PLSCR1, NANS, MCCC1, LINC02210-CRHR1, HDDC2, TGFB1, STK10, SRRM2, PRADC1, PPM1F, PLPBP, EP300, C8orf33, ZNF526, SEC24C, RNF168, DEDD2, ZBTB9, RPS10-NUDT3, RPS10, MOCS3, LCMT2, H4C5, G2E3, DPM1,
CCDC43, MAPDA, ZNF24, SLC5A6, MTCH2, MRPL16, LIN9, FARSA, ERCC3, ATRAID, TMEM39B, SMG5, RNASET2, NKTR, MAPK1, FAM149B1, ECD, DELE1, C19orf48P, THEM4, PLCG1, CCZ1, C16orf95, AMZ2, ZNF771,
ZNF69, UBQLN4, SLC35B3, SEC11A, PSMD5, PRAME, LAMTOR2, SLC25A13, PRKCSH, NEDD8-MDP1, NEDD8, GMPR2, ODAD3, TASOR, SFSWAP, RTL10, GNB1L, C1RL, TBCEL-TECTA, TBCEL, SCAMP3, REPS1, NUDC, FAM133B, ENO1,
DNAJA1, DHCR24, APTX, AMACR, TMEM258, SLC41A1, POLR2C, NELFA, GCA, FEN1, CEP43, CCNC, TTPAL, NDUFAF5, MTHFD2, KGD4, MIS18BP1, KATNA1, ESF1, APPBP2, ZNF250, TRMT6, PNO1, NCOA5, MCM8,
FBXO31, DROSHA, DCXR, CYB561D1, CDC14B, C5orf22, THAP6, SNX5, RPL31, PSMC3IP, PSMA5, NDUFV3, MGME1, DUS3L, BRAP, BLOC1S6, ACAD10, TK1, SIRT5, KMT2E, IPO4, GPR107, CHMP7, SEC14L1, SCRN3,
RPL21, PCTP, MRPL17, LOC390877, GTF2F1, CIRSR, ZNFX1, ZNF219, TANK, PYGO2, NUP62, NDUFAB1, NCSTN, MKLN1, LYRM2, LOC101928120, IMP3, IL4I1, GLO1, EIF4A3, COPA, CDK4, ATF5, ZBTB34, TTC14,
RNF216, PUS10, PIGU, PEX13, MRPL10, LRRC46, HNRNPH1, COX6A1, ARL6IP1, ZNF622, ZBTB45, TPM3, MANBA, MAGI3, MACROD1, JAGN1, CRELD1, CCNI, ARRB2, ARHGEF12, ZNF614, TMEM9B, SUCO, PDPR, MTF1
